Organism: Gallus gallus
Source: Gene Ontology annotations
Aspect: cellular component
Evidence codes: IBA biological aspect of ancestor; IEA electronic annotation

Genes annotated directly (2):
- CTPS1 (CTP synthase 1): is active in, IBA | located in, IEA
- CTPS2 (CTP synthase 2): is active in, IBA

GO term: cytoophidium
A filamentous, membrane-less subcellular structure composed primarily of polymerized metabolic enzymes, most notably cytidine triphosphate synthase (CTPS). Cytoophidia are evolutionarily conserved structures found across archaea, bacteria, and eukaryotes.
Identifier: GO:0097268
Parent terms: is a supramolecular fiber
